dihydrofolate synthase activity
Escherichia coli K-12, Gene Ontology annotations

Catalysis of the reaction: ATP + dihydropterate + L-glutamate = ADP + phosphate + dihydrofolate.

Identifier: GO:0008841
Parent terms: is a acid-amino acid ligase activity
Aspect: molecular function
Evidence codes: EXP inferred from experiment; IBA biological aspect of ancestor; IDA direct assay; IEA electronic annotation

Genes annotated directly (1):
- folC (bifunctional folylpolyglutamate synthetase/dihydrofolate synthetase): enables, EXP PMID:18232714; EXP PMID:1989505; IDA PMID:2985605; IEA; 1 more
